Suds3
Mus musculus, miEAA, NPInter mature

microRNAs (6):
mmu-miR-3471, mmu-miR-27a-3p, mmu-miR-27b-3p, mmu-miR-362-3p, mmu-miR-466g, mmu-miR-1927
